detection of light stimulus involved in visual perception
Danio rerio, ZFIN single-gene phenotypes, by affected structure or process

The series of events involved in visual perception in which a light stimulus is received and converted into a molecular signal.

Identifier: GO:0050908
Synonyms: sensory detection of light during visual perception; sensory detection of light stimulus during visual perception; sensory transduction of light during visual perception; sensory transduction of light stimulus during visual perception; visual perception, detection of light stimulus; visual perception, sensory transduction during perception of light
Parent terms: is a detection of light stimulus involved in sensory perception; part of visual perception
Aspect: biological process

Genes whose perturbation gives this phenotype (22):
- si:ch211-185a18.2 (si:ch211-185a18.2): (decreased process quality) si:ch211-185a18.2<i264/i264> ZDB-PUB-180206-3; (decreased process quality) si:ch211-185a18.2<i262/i262> ZDB-PUB-180206-3; (decreased process quality) si:ch211-185a18.2<i263/i263> ZDB-PUB-180206-3
- rp1l1a (rp1 like 1a): (decreased process quality) rp1l1a<ua5017/ua5017> (AB) ZDB-PUB-201004-1
- pdhb (pyruvate dehydrogenase E1 subunit beta): (process quality) pdhb<tp89/tp89> ZDB-PUB-100910-48
- sacs (sacsin molecular chaperone): (increased sensitivity of a process detection of light stimulus) sacs<irc1/irc1> ZDB-PUB-250109-210
- cerkl (CERK like autophagy regulator): (decreased process quality) cerkl<hzu3/hzu3> ZDB-PUB-170412-3
- nyx (nyctalopin): (disrupted) WT + MO1-nyx ZDB-PUB-120215-13
- grm6b (glutamate metabotropic receptor 6b): (decreased process quality) WIK + MO1-grm6b ZDB-PUB-120424-31
- pde6c (phosphodiesterase 6C, cGMP-specific, cone, alpha prime): (process quality) pde6c<w59/w59> ZDB-PUB-140317-41
- blc: (arrested) blc<th204b/th204b> ZDB-PUB-030812-5
- pdzk1 (PDZ domain containing 1): (increased sensitivity of a process detection of light stimulus) pdzk1<uom2/uom2> ZDB-PUB-210323-12
- fad: (disrupted) fad<tm63c/tm63c> ZDB-PUB-061010-4
- rer1 (retention in endoplasmic reticulum sorting receptor 1): (decreased process quality) AB + MO2-rer1 ZDB-PUB-130403-6
- rpgrip1 (RPGR interacting protein 1): (decreased process quality) rpgrip1<fh314/fh314> ZDB-PUB-171206-7
- cc2d2a (coiled-coil and C2 domain containing 2A): (decreased process quality) cc2d2a<w38/w38> ZDB-PUB-110811-12
- gpr179 (G protein-coupled receptor 179): (disrupted) WT + MO1-gpr179 ZDB-PUB-120215-13
- ush2a (Usher syndrome 2A (autosomal recessive, mild)): (decreased process quality) ush2a<hzu6/hzu6> ZDB-PUB-180923-3
- lamb1a (laminin subunit beta 1a): (arrested) lamb1a<tg210/tg210> ZDB-PUB-070614-12
- ush1c (Usher syndrome 1C): (disrupted) AB + MO1-ush1c ZDB-PUB-110719-25
- lamc1 (laminin subunit gamma 1): (arrested) lamc1<ti263a/ti263a> ZDB-PUB-070614-12
- cacna1fa (calcium voltage-gated channel subunit alpha1 Fa): (process quality) cacna1fa<s129/s129> (TL) ZDB-PUB-140317-41
- cep290 (centrosomal protein 290): (process quality) cep290<sa1383/sa1383> ZDB-PUB-220614-4
- myo7aa (myosin VIIAa): (process quality) myo7aa<ty220/ty220> ZDB-PUB-140513-219
